# intellectual developmental disorder with abnormal behavior, microcephaly, and short stature

Organism: Caenorhabditis elegans
Source: Alliance of Genome Resources disease annotations
Evidence codes: IEA electronic annotation

An autosomal recessive intellectual developmental disorder that is characterized by abnormal behavior, microcephaly, and short stature and that has material basis in homozygous mutation in the PUS7 gene on chromosome 7q22.

Associated genes (1):
- B0024.11 (Putative pseudouridine synthase B0024.11): implicated via orthology, IEA based on PUS7 (Hsa), Pus7 (Dme)

Identifier: DOID:0081265
Synonyms: IDDABS; IDDBAS
Parent terms: is a autosomal recessive intellectual developmental disorder; is a microcephaly; is a Dwarfism
